Organism: Homo sapiens
Source: Harmonizome dataset COSMIC Cell Line Gene Mutation Profiles
Set type: cell line
Association: gene-cell line associations by mutation of gene in cell line
Measurement: gene mutation by data aggregation

Genes (608):
AAK1, ABCA1, ABCA5, ABCA7, ABCB4, ABCB8, ABCB9, ACAD10, ACOX1, ACOXL, ACSM1, ACSS2, ACTA1, ACTG1, ACTL8, ACTN3, ADAM2, ADAM21, ADAM29, ADAMTSL4, ADCY2, ADCY7, ADGB, ADGRG1, ADGRV1,
ADPRH, AGAP4, AGAP7P, AGBL2, AHNAK2, AIFM1, AKAP11, AKAP4, AMBP, ANK2, ANKRD26, ANKRD28, ANKRD30BL, ANO10, ANO7, ANTXR1, AOX1, APOA4, APOBR, ARHGAP1, ARHGAP11A, ARHGAP35, ARHGDIG, ARHGEF1, ASB15,
ATF4, ATP13A2, ATP2A3, ATR, ATXN1, AVIL, B3GNT2, BAHCC1, BCAM, BCAS1, BCAS3, BLM, BMP10, BMS1, BRD1, BRIP1, BTAF1, C1QC, C5AR1, CACNG5, CALHM1, CAPN14, CARMIL2, CATSPERT, CCDC148,
CCDC17, CCNL1, CCT7, CD248, CD300E, CD3E, CDH23, CDK11B, CENPN, CERS3, CFAP100, CFAP46, CGAS, CHAD, CHCHD5, CHIA, CIB2, CIMAP1C, CLDN17, CNTN3, CNTNAP3, CNTNAP3B, COG4, COL4A1, COL4A2-AS2,
COL5A1, COL6A1, CORO7, CPXCR1, CPXM2, CR1, CR2, CRADD, CRAMP1, CRB2, CSF1, CSF1R, CWC22, CX3CR1, CXADR, CYFIP1, CYP27B1, CYP2F1, DARS2, DCAF4, DCC, DCHS2, DCTN1, DDB1, DDX17,
DDX31, DENND4B, DFFA, DHX33, DIDO1, DKC1, DNAH14, DNAH2, DNAJC22, DNASE1L2, DNER, DOCK4, DRAM2, DROSHA, DSCAML1, DSG2, DTX2, DUSP18, DYTN, E2F8, ECE1, EDAR, EEF2, EEF2KMT, EEPD1,
EHBP1L1, EIF4G3, EIF6, EIPR1, ELOB, ENPP5, EPAS1, EPHA3, EPHB3, EPHB4, EPN2, EPPIN, EPS15L1, ERC1, ERO1A, EVC2, EVI5, EXOC6, FAM120B, FAM151B, FAM171A1, FAM193A, FAM227A, FAM47B, FAM90A1,
FAT1, FAT3, FBF1, FBN2, FBRS, FCAR, FCRL3, FES, FGD5, FGF2, FGF23, FKBP15, FKBP4, FLNC, FOXK2, FREM2, FRG1, FRG2C, FRMPD2, FRMPD4, FURIN, GABRA3, GABRA5, GABRR1, GALNT6,
GCN1, GDF6, GEN1, GJA8, GLI1, GLIS2, GLRA1, GNA11, GNPNAT1, GOLGA3, GPR135, GPR156, GPR160, GPR22, GRIK3, GRWD1, GTF2F1, GTPBP3, GZF1, H1-6, H3-3A, HCAR2, HCFC1, HECW2, HERC2,
HGFAC, HIPK1, HLA-C, HLA-DOB, HNF4A, HORMAD2, HSF4, HTR3B, IFFO2, IFIH1, IFT140, IGSF5, IGSF9, IKBIP, IL4R, INO80, INPP4A, IPO11, IQGAP2, ISX, ITGA11, JPH3, KANK4, KCNA1, KCNK2,
KDM4A, KERA, KHDRBS1, KIAA1671, KIAA1755, KIDINS220, KIF1A, KIF21A, KIF2B, KIFAP3, KIR3DL1, KLHL31, KLK2, KMT2A, KMT2C, KNDC1, KNG1, KRT10-AS1, KRT27, KRT31, KRT7, KRTAP4-1, KRTAP5-3, KRTAP9-4, LDHAL6B,
LIAS, LIG3, LILRA4, LMF2, LRIG3, LRRC52, LRRIQ1, LTA4H, LTV1, LY96, MAMDC4, MAMLD1, MAN2A2, MAP2K7, MAP3K1, MAP3K20, MAP3K9, MAPK8IP2, MASP1, MAST2, MBD5, MBD6, MCC, MCOLN3, MED19,
MED23, METTL17, MFSD6L, MGA, MIER2, MORC2, MRE11, MRGPRD, MRPL3, MRPS12, MSRB2, MTCH1, MTHFD1L, MTPAP, MUC16, MUC17, MUC4, MUC5AC, MUC5B, MYLK, MYO15A, MYO7A, MYO9B, MYOG, MYOM1,
NCAPD2, NCOR2, NDP, NEURL4, NHLRC2, NHSL3, NID1, NLRC5, NLRX1, NPHP1, NPRL2, NPY2R, NSUN5P2, NTMT2, NUF2, NUP153, OCA2, OLAH, OLIG2, OPA1, OR10A6, OR10AG1, OR10G4, OR10P1, OR12D2,
OR13C8, OR2A5, OR2C1, OR2L3, OR2M4, OR2W3, OR4D1, OR4F6, OR4N2, OR52N1, OR5T1, OR5V1, OR6C76, ORM1, OTOP2, P2RX1, P2RX7, P2RY2, P4HA1, PADI3, PANX2, PAQR6, PARD3B, PCDH7, PCDHB2,
PCDHB3, PCK2, PDAP1, PDCD11, PDE4DIP, PEAK1, PELP1, PEX1, PHIP, PI4KA, PIGS, PIK3CG, PISD, PITPNM1, PKDREJ, PKHD1, PLEC, PLEKHH1, PLEKHO1, PNISR, PNMA5, PNMT, PODXL, POGZ, POLR1B,
POM121C, PPAT, PPFIA4, PPP1R13B, PPP2R5E, PRAMEF2, PRG3, PRKCB, PRMT2, PRSS37, PRUNE2, PTGFR, PTGIS, PTPN18, PTPRC, PTPRE, PTPRF, PTS, PVRIG, PYGO2, QRFP, RAB11FIP2, RAB34, RAG1, RAI1,
RAPGEF5, RAPGEF6, RBM15, RELN, REM1, RET, RETSAT, RFX2, RGS12, RGS3, RGS5, RHPN2, RIPOR2, RNF133, RNF217, RNLS, RP1L1, RPL10A, RPL14, RPL24, RRP12, RRP8, RSPH3, RSPH4A, RUFY2,
RYR3, S100Z, SALL4, SAMD12, SBK1, SC5D, SCAF11, SCAF4, SCARF1, SEC14L6, SEMA4C, SERINC4, SETD2, SETX, SH3KBP1, SHOC2, SI, SIGLEC7, SLC16A7, SLC17A1, SLC22A1, SLC2A7, SLC36A3, SLC38A4, SLC39A4,
SLC44A4, SLC4A1, SLC7A6OS, SLC9A6, SLC9C1, SLCO1B1, SLCO1B7, SMARCA4, SMCR8, SMG6, SNAP47, SNAPC4, SNIP1, SNX8, SORT1, SOS2, SPAG17, SPAM1, SPATA31D1, SPATA31D4, SPATC1, SPEF2, SPEN, SPINK7, SPOP,
SPSB3, SPTBN1, SQOR, SRRM2, SSTR5, STAC3, STK4, SUPT20H, SV2B, SYNE1, SYNM, SYT12, SYT15, TADA2A, TAF1L, TANC1, TAS2R5, TAS2R9, TBC1D14, TBCK, TCHH, TCTN3, TDH, TENT5D, TEX2,
TGM1, TIE1, TJP2, TK1, TLR7, TMEM176A, TMEM242, TMEM41A, TMEM52B, TMPRSS11F, TNC, TNFAIP2, TNK1, TNK2, TNS1, TNXB, TOX4, TP53, TP53TG1, TRERF1, TRPV5, TRPV6, TSC22D1, TTC12, TTI1,
TTLL12, TTN, TTR, TUBB8, UBE2Q2, UBQLN4, UBXN10, UCKL1, UFSP1, UGT2B10, USH2A, USP22, UTP20, VDR, VPREB3, VPS13D, VPS54, VSIG4, VSTM5, WASHC4, WDFY3, WDR27, WDR70, WDR86, WHRN,
WRNIP1, WSCD2, XPNPEP2, YRDC, ZBTB49, ZBTB7C, ZC3H7B, ZDBF2, ZDHHC17, ZDHHC7, ZFHX2, ZFYVE26, ZMAT3, ZMYM2, ZNF143, ZNF217, ZNF277, ZNF333, ZNF384, ZNF394, ZNF407, ZNF503-AS2, ZNF521, ZNF552, ZNF559,
ZNF574, ZNF605, ZNF626, ZNF782, ZNF783, ZNF790, ZRSR2, ZSCAN30

Gene list: KNS-42
